Hypoproteinemia
Homo sapiens, Harmonizome dataset DisGeNET Gene-Disease Associations

A decreased concentration of protein in the blood. (Human Phenotype Ontology, HP_0003075)

Link: https://www.disgenet.org/browser/0/1/0/C0020639
Set type: disease
Association: gene-disease associations curated from genetic association studies
Measurement: genetic association by data aggregation from genome-wide association and other genetic association studies

Genes (24):
- ACADVL (acyl-CoA dehydrogenase very long chain)
- ALB (albumin)
- ANGPTL3 (angiopoietin like 3)
- APOA1 (apolipoprotein A1)
- ARID5B (AT-rich interaction domain 5B)
- B2M (beta-2-microglobulin)
- BTBD8 (BTB domain containing 8)
- CD55 (CD55 molecule (Cromer blood group))
- DCLRE1C (DNA cross-link repair 1C)
- LAMB2 (laminin subunit beta 2)
- LIPC (lipase C, hepatic type)
- MTX1 (metaxin 1)
- NEB (nebulin)
- NPHS1 (NPHS1 adhesion molecule, nephrin)
- PRF1 (perforin 1)
- PRSS1 (serine protease 1)
- RAG1 (recombination activating 1)
- RAG2 (recombination activating 2)
- RPS6KB1 (ribosomal protein S6 kinase B1)
- SLC25A13 (solute carrier family 25 member 13)
- SLC9A6 (solute carrier family 9 member A6)
- SMAD4 (SMAD family member 4)
- TMPRSS15 (transmembrane serine protease 15)
- UBR1 (ubiquitin protein ligase E3 component n-recognin 1)
